Organism: Saccharomyces cerevisiae
Source: YeastEnrichr library GO Biological Process 2018
Set type: genes annotated to a Gene Ontology biological process

Genes (34):
- ADR1 (DNA-binding transcription factor ADR1)
- ANT1 (Ant1p)
- CAF4 (Caf4p)
- DNM1 (dynamin-related GTPase DNM1)
- DSL1 (Dsl1p)
- FIS1 (Fis1p)
- GPX1 (glutathione peroxidase GPX1)
- INP1 (Inp1p)
- INP2 (Inp2p)
- LPX1 (triglyceride lipase)
- MDV1 (Mdv1p)
- MGM1 (dynamin-related GTPase MGM1)
- MYO2 (myosin 2)
- PEX1 (AAA family ATPase peroxin 1)
- PEX11 (Pex11p)
- PEX19 (Pex19p)
- PEX25 (Pex25p)
- PEX27 (Pex27p)
- PEX28 (Pex28p)
- PEX29 (Pex29p)
- PEX3 (Pex3p)
- PEX30 (peroxisome biogenesis protein)
- PEX31 (peroxisome biogenesis protein)
- PEX32 (Pex32p)
- PEX34 (Pex34p)
- PEX4 (E2 ubiquitin-protein ligase peroxin 4)
- PEX6 (AAA family ATPase peroxin 6)
- RPN11 (proteasome regulatory particle lid subunit RPN11)
- RTN1 (Rtn1p)
- RTN2 (Rtn2p)
- SEC39 (Sec39p)
- SNF4 (AMP-activated serine/threonine-protein kinase regulatory subunit SNF4)
- VPS1 (dynamin-like GTPase VPS1)
- YOP1 (Yop1p)

Gene list: peroxisome organization (GO:0007031)
